# regulation of microtubule cytoskeleton organization

Organism: Homo sapiens
Source: miEAA, miRPathDB GO Biological process mature

microRNAs (27):
- hsa-miR-101-3p
- hsa-miR-130a-3p
- hsa-miR-132-3p
- hsa-miR-133b
- hsa-miR-142-3p
- hsa-miR-144-3p
- hsa-miR-144-5p
- hsa-miR-149-5p
- hsa-miR-153-3p
- hsa-miR-155-5p
- hsa-miR-16-5p
- hsa-miR-182-5p
- hsa-miR-192-5p
- hsa-miR-193b-3p
- hsa-miR-221-3p
- hsa-miR-25-3p
- hsa-miR-30a-3p
- hsa-miR-30e-3p
- hsa-miR-3162-3p
- hsa-miR-34c-5p
- hsa-miR-409-5p
- hsa-miR-519a-3p
- hsa-miR-519b-3p
- hsa-miR-519c-3p
- hsa-miR-615-3p
- hsa-miR-92a-3p
- hsa-miR-99b-3p
